Organism: Homo sapiens
Source: Harmonizome dataset Reactome Pathways
Set type: pathway
Association: protein-pathway associations from curated pathways
Measurement: association by literature curation

Genes (10):
- PRKAA1 (protein kinase AMP-activated catalytic subunit alpha 1)
- PRKAA2 (protein kinase AMP-activated catalytic subunit alpha 2)
- PRKAB1 (protein kinase AMP-activated non-catalytic subunit beta 1)
- PRKAB2 (protein kinase AMP-activated non-catalytic subunit beta 2)
- PRKAG1 (protein kinase AMP-activated non-catalytic subunit gamma 1)
- PRKAG2 (protein kinase AMP-activated non-catalytic subunit gamma 2)
- PRKAG3 (protein kinase AMP-activated non-catalytic subunit gamma 3)
- RHEB (Ras homolog, mTORC1 binding)
- TSC1 (TSC complex subunit 1)
- TSC2 (TSC complex subunit 2)

Gene list: Regulation of Rheb GTPase activity by AMPK
